Set: LNZ308
Species: Homo sapiens
Database: Harmonizome dataset Achilles Cell Line Gene Essentiality Profiles
Description: Human glioblastoma cell line. (BRENDA Tissue and Enzyme Source Ontology, BTO_0004457)
Set type: cell line
Association: gene-cell line associations by sensitivity of cell line to gene knockdown
Measurement: relative cell proliferation

Increased fitness (317):
PSMA1, RING1, BRI3, GPR146, KLF6, SCRT1, TRAF3, OGFOD2, NECTIN2, S100A7A, DCHS1, RAB33A, OR2T12, PLCD3, RNF145, PYCR2, ALG1, TNFSF12-TNFSF13, PSMD13, PNP, MED19, RASSF2, TSPO, TLX1, NDUFS7,
TNP1, USP21, CALM2, GREB1, BCL2L10, ENSA, MTMR14, SLC16A8, MAN2A2, DYNC1H1, KCTD7, CBS, NDUFB2, UTP4, GZMM, CHI3L1, ACP7, ZNF12, UBB, GNE, CDA, ZNF239, ASRGL1, FOXE3, PRPF18,
ST3GAL1, SLC16A5, ACACA, RNF152, NT5C1B-RDH14, LRCH4, JUP, VANGL1, GNB1L, NPHP4, SIRT4, RRAGA, HIC1, AOC2, CTSG, TNFSF12, GDPD5, HK2, B4GALT7, H3-4, MXD3, LRP3, BATF2, LPAR3, ASL,
DHX29, IRS2, LHX5, GBA2, RNF130, RASAL1, SNRNP27, DIP2A, TGFB1I1, LBX1, TAS2R45, PMPCA, ANKFY1, RAB35, CTDSP1, EGFL6, CSE1L, ARHGAP24, DHX58, SCD, TRPM5, TAMALIN, ADRA2A, LTB, CBLL1,
CPLANE2, CCR8, NOXA1, NF1, GABRB2, MORC3, TTLL4, DMAP1, KLRB1, RAB1B, PIK3CD, PCDHGC3, RGS19, DCTN4, CCT2, MAP2K6, RAC3, WFDC11, OR1N2, KIFC1, OR2T1, SLX9, PTGS2, TRIM6, PLOD1,
ADSS1, SGCB, KPNA3, GTPBP1, RPS9, ITPK1, KLK8, DDB1, ACCS, CELA2B, CST3, SLC14A2, DKC1, MEN1, PCSK4, HES4, PAQR6, GALNS, S100A3, LILRA4, GPR135, ERH, WDR44, DHX38, D2HGDH,
YBX1, FOXD3, EBF2, SLK, PIP4K2C, VTA1, TNFSF15, CTTN, CYP17A1, APOBEC3G, RTP1, CNTRL, ADD1, ZMYM1, RBM8A, TCN2, AGBL3, PTGS1, NR3C1, HOMER2, ADGRF1, STRN, SNU13, LPAR4, PPP2R3B,
IL36A, GCLC, NRP2, URI1, ICAM4, SPINK4, MED28, PTPN7, NUB1, PARP10, KDR, TIMM50, ME2, VPS37A, EFNA3, SMAD9, ABCB11, B3GNT2, CHST1, PRSS48, RPP25, UBE2L3, SYT3, ZNF45, USP40,
EYS, PPP1R10, AOX1, ATP2B1, CERS5, UBAC2, PSMD14, TNPO3, RSAD1, LOC647208, CALML5, SGPP2, FAM13A, MXI1, KRT8, RGSL1, IL9R, HBE1, PLPPR1, CX3CL1, CBX6, FOXL1, SORD, CD207, AKT3,
LOC390705, POLG2, OR2T4, ARHGAP17, COL14A1, HSD17B12, POLR2E, GSDME, GRK1, GCKR, MLLT1, SACS, ZP3, PAPOLG, ISX, IRGC, CCT6A, LSM4, APOM, KHDRBS2, TRIR, CACNA1F, CHD1, NME1-NME2, NUP205,
ABAT, MCHR2, SPSB1, SLC1A5, SLA2, IFI30, RACGAP1, STK32C, SLC26A6, CTU1, IFT20, NR2F6, HPGDS, NIT1, NLRP12, HOXA13, MED14, SLC39A5, LMO7, OR8S1, WNT9B, MS4A7, SEC24C, ADGRD2, ZNF688,
HNRNPL, RERG, CARD9, PRDX3, TRIM17, WDR83, RBP4, NRGN, ITPR3, HLA-DRB1, FBXL19, ZRANB2, PISD, TYROBP, GFUS, UCP3, ZNF554, G6PC2, IDE, SEMA3D, SLC7A5, STAT3, RPN1, RASL11B, DRD4,
UGT1A7, NCS1, RASD2, CD72, SRD5A1, TMED3, NAPSA, ZNF781, NDUFB7, ERF, ATP5F1A, DPP7, NFKBIA, MED20, MED30, SOD3, PI4KAP1

Decreased fitness (218):
ADAMTS16, PDE11A, CDKL3, PHF3, CAP2, ADORA3, CRYBB2, AFF4, BTF3, SDK1, TAS2R1, HOXC11, CCKBR, SOCS6, CHD5, MGMT, ZNF432, SLC26A2, SNAPIN, PTDSS2, OR2L3, C14orf39, ELAVL1, TLE1, PDP1,
TAAR2, ACVR2B, NPEPPS, TESK2, NDUFAB1, CD163, MSC, ZNF805, ENO1, KCNT2, IPMK, EMX1, HIVEP1, ZNF566, PDSS1, RCN2, LSR, USF2, ARSL, NDUFA5, CLCA3P, PRKACA, TFAP2C, HMGXB4, WTAP,
TRAF1, AHCYL2, PPFIA3, INSM2, CHEK2P2, UBL4B, ZNF32, GNGT2, KCTD6, HCK, MMP8, PRKD1, H1-8, ATP6V1B1, CPA4, SLC16A9, SRGAP3, NOD2, NOCT, IFNA1, RICTOR, FYN, PM20D1, CAMKV, BTF3L4,
MTMR1, PRSS35, RXRG, ZNF684, IL1RN, ATP2C2, PLA2G4B, DHRS4, INPP5A, ELF5, LAMB3, SULT1C2, PPP1R12A, ATP5PB, NRBP1, CTSA, TRNT1, ZNF628, NRIP1, ADAMTS9, P2RY13, CHN1, ARHGEF19, MAPKAPK2, PTDSS1,
AP1G1, LILRA2, CAPSL, PRPF19, ALDOA, ZNF737, HECW2, SLC35B1, SLC71A2, IRX6, ZNF25, SERPINB12, TNKS, ZFX, CNKSR2, FGF17, TEAD2, CSNK1E, CCL8, DSG1, ETV1, BEGAIN, BBX, LOC441528, NDUFB6,
PIN1, AGPAT3, FBXO15, SFN, IL1RAPL2, EVX1, RIMS3, DDX31, OR51T1, IRF6, DHRS4L2, IFNA13, CAB39, DHRS4L1, MMP2, QKI, HDGFL3, GNPAT, PROC, PLAAT1, GSC, FGFR3, SEMA6A, OR7E5P, DLX3,
SMPD1, TRIP6, CDK13, ZNF773, ARNT, OR10R2, GUCY2F, FAHD1, TERF1, UVRAG, IL17RE, HARS1, TBXT, ANP32E, UBAP2, KIT, PDPK1, ZBTB26, RNF40, CDK4, PRPSAP1, LENG8, ABLIM1, AMD1, PCSK1,
CRY1, GNS, IGFBP1, STRN3, ANK3, CYP26B1, CYP4A22, SRPK1, EIF3H, OR51F2, POU3F4, SNAPC1, NME7, CDH13, UBL4A, PLEKHA5, IRX3, JMJD7-PLA2G4B, CD58, JUNB, ZNF484, TFB2M, RFC1, CLDN8, MAT2B,
EGR3, USP17L5, RMC1, CUL5, MET, IRF8, VN1R1, RFC2, ADHFE1, LOXL4, SMS, SLC15A2, ATP1A2, CUL3, KDM3B, DR1, CCNI, CNGA2
